Hypermethioninemia
Rattus norvegicus, SMPDB, Enrichment Map gene sets

Identifier: SMP0000341
Note: members projected from human orthologs

Genes (12):
Amd1, Bhmt, Cbs, Chdh, Cth, Dnmt1, Mat2a, Msrb2, Msrb3, Mthfr, Shmt1, Srm
